GeneRIF Biological Term Annotations
Organism: Homo sapiens
Source: Harmonizome
Statements describing functions of genes distilled from biomedical publications

hipk2p53dependent: LGALS3, MYCN
csrcpdgfrpi3kaktp42p44: JUN, NFKB1
c0dose: ABCB1, CYP3A5
arthritisassociated: CXCL16, CXCR6
hydroxyureainduced: BLM, CDKN1A, WRN
cdx2ck20: CDX2, KRT20
cdk2cycline: CDKN1A, CDKN1B
cdc7dbf4: CDC7, CHAF1A, DBF4, MCM2
formylpeptide: ANXA1, CAMP
sarcomaprimitive: EWSR1, FUS, SS18
formalininduced: RET, SCN10A
tissueinvasive: MMP14, MMP9, TLR2
substrate1phosphatidylinositol: IRS1, PTPN13
mir1260b: MIR1260B, SFRP1, SMAD4
formulated: ALB, CIZ1, F8, FLT1, PTEN
sclerosislike: ATL1, HECW1, OPA1, PRPH, TARDBP, TNFRSF1A
mir12: MECOM, MIR1-2
cdgap: ARHGAP31, GSK3A
cspgs: CHST3
hormonedeficient: GH1, GHRH
hormoneinsulinlike: GH1, GHRL, IGF1
spindlelike: PDGFRA, PDGFRB
tissuebound: ACE, CX3CR1
proliferationapoptosis: ADCYAP1R1, NODAL, PDX1
phosphatasemediated: PLAUR, PTPN11
cyp2c82c: CYP2C8, CYP2J2, EPHX2
b1mediated: BANF1, CCNB1, CDK1, CKAP2
tolfenamic: BIRC5, EGR1, ELF3
brainneuron: GH1, IGF1
spindleassembly: CCNB1, CDK2, CDKN1A, TP53, UBD
  The aggregation, arrangement and bonding together of a set of components to form the spindle, the array of microtubules and associated molecules that serves to move duplicated chromosomes apart. (Gene Ontology, GO_0051225)
